# Mesodermal progenitor cell, Embryonic heart

Organism: Mus musculus
Source: CellMarker 2.0
Tissue: Embryonic heart
Condition: normal

Marker genes (2):
- Cxcr4 (C-X-C motif chemokine receptor 4): experiment (PMID 30128894)
- Pdgfra (platelet derived growth factor receptor, alpha polypeptide): experiment (PMID 30128894)

Papers: Dgcr8 deletion in the primitive heart uncovered novel microRNA regulating the balance of cardiac-vascular gene program. Protein & cell 2019 (PMID 30128894)
